Organism: Homo sapiens
Source: Harmonizome dataset PFOCR Pathway Figure Associations 2023
Set type: pathway

Genes (13):
C1S, C2, C3, C4A, C4B, C5, C6, C7, C9, CD59, CP, CR1, SMCP

Gene list: PMC2966895__F2
Complement-targeted therapeutics (Pathway Figure Optical Character Recognition, )
Study: PMC2966895
Link: https://pfocr.wikipathways.org/figures/PMC2966895__F2.html
